# citrullinemia

Organism: Homo sapiens
Source: Alliance of Genome Resources disease annotations
Evidence codes: IAGP association of genotype and phenotype; IEA electronic annotation; IEP expression pattern

An inherited urea cycle disorder that involves the accumulation of ammonia and other toxic substances in the blood.

Associated genes (6):
- ARG1 (arginase 1): marker, IEP PMID:3369364
- ASS1 (argininosuccinate synthase 1): implicated via orthology, IEA based on Ass1 (Mmu), ass1 (Dre) | implicated, IAGP PMID:7557970
- SLC25A12 (solute carrier family 25 member 12): implicated via orthology, IEA based on AGC1 (Sce)
- SLC25A13 (solute carrier family 25 member 13): implicated via orthology, IEA based on AGC1 (Sce), Slc25a13 (Mmu)
- SLC25A15 (solute carrier family 25 member 15): implicated, IAGP PMID:10369256; IAGP PMID:10805333
- SLC25A18 (solute carrier family 25 member 18): implicated via orthology, IEA based on AGC1 (Sce)

Identifier: DOID:9273
Synonyms: argininosuccinic acid synthase deficiency disease; argininosuccinic acid synthetase deficiency; Argininosuccinic Acid Synthetase Deficiency, Complete; Argininosuccinic Acid Synthetase Deficiency Disease; argininosuccinic acid synthetase deficiency disease, partial; argininosuccinic acid synthetase deficiency, partial
Parent terms: is a urea cycle disorder
Child terms with annotated genes: classic citrullinemia (1); Citrullinemia Type 2 (2)
